striated muscle dense body
Canis lupus familiaris, Gene Ontology annotations

A vinculin-containing myofibril attachment structure of striated muscle that connects sarcomeres to the extracellular matrix. In nematode body wall muscle, the dense body performs the dual role of Z-disk and costamere.

Identifier: GO:0055120
Parent terms: is a cellular anatomical structure; part of contractile muscle fiber
Aspect: cellular component
Evidence codes: IEA electronic annotation

Genes annotated directly (1):
- FRG1 (FSHD region gene 1): located in, IEA
